telosome
Homo sapiens, Harmonizome dataset COMPARTMENTS Text-mining Protein Localization Evidence Scores

A nuclear telomere cap complex that is formed by the association of telomeric ssDNA- and dsDNA-binding proteins with telomeric DNA, and is involved in telomere protection and recruitment of telomerase. The complex contains TRF1, TRF2, POT1, RAP1, TIN2 and TPP1 in mammalian cells, and Pot1, Tpz1, Ccq1, Poz1, Rap1, Rif1, Rif2and Rap1 in Schizosaccharomyces. Taz1 and Rap1 (or their mammalian equivalents) form a dsDNA-binding subcomplex, Pot1 and Tpz1 form an ssDNA-binding subcomplex, and the two subcomplexes are bridged by Poz1. (Gene Ontology, GO_0070187)

Set type: cellular component
Association: protein-cellular component associations from automated text-mining of biomedical literature
Measurement: association by text-mining

Genes (80):
- TINF2 (TERF1 interacting nuclear factor 2)
- TERF1 (telomeric repeat binding factor 1)
- POT1 (protection of telomeres 1)
- TERF2 (telomeric repeat binding factor 2)
- NOP10 (NOP10 ribonucleoprotein)
- TERT (telomerase reverse transcriptase)
- DKC1 (dyskerin pseudouridine synthase 1)
- ATM (ATM serine/threonine kinase)
- NHP2 (NHP2 ribonucleoprotein)
- TNKS (tankyrase)
- ACD (ACD shelterin complex subunit and telomerase recruitment factor)
- CTC1 (CST telomere replication complex component 1)
- USB1 (U6 snRNA biogenesis phosphodiesterase 1)
- RTEL1 (regulator of telomere elongation helicase 1)
- TP53BP1 (tumor protein p53 binding protein 1)
- C9orf78 (chromosome 9 open reading frame 78)
- ZNF827 (zinc finger protein 827)
- MRE11 (MRE11 double strand break repair nuclease)
- MTRF1 (mitochondrial translation release factor 1)
- XRCC6 (X-ray repair cross complementing 6)
- RAD50 (RAD50 double strand break repair protein)
- ZSCAN4 (zinc finger and SCAN domain containing 4)
- H2AX (H2A.X variant histone)
- PINX1 (PIN2 (TERF1) interacting telomerase inhibitor 1)
- CGGBP1 (CGG triplet repeat binding protein 1)
- TERF2IP (TERF2 interacting protein)
- TRIP6 (thyroid hormone receptor interactor 6)
- STAG1 (STAG1 cohesin complex component)
- SLX4 (SLX4 structure-specific endonuclease subunit)
- CHEK1 (checkpoint kinase 1)
- ATR (ATR checkpoint kinase)
- HMBOX1 (homeobox containing 1)
- RECQL4 (RecQ like helicase 4)
- RLIM (ring finger protein, LIM domain interacting)
- NBN (nibrin)
- GNL3 (G protein nucleolar 3)
- EXO1 (exonuclease 1)
- LPP (LIM domain containing preferred translocation partner in lipoma)
- ZC3H12D (zinc finger CCCH-type containing 12D)
- SMG6 (SMG6 nonsense mediated mRNA decay factor)
- GNL3L (G protein nucleolar 3 like)
- USP22 (ubiquitin specific peptidase 22)
- DDX39A (DExD-box helicase 39A)
- LRWD1 (leucine rich repeats and WD repeat domain containing 1)
- TP53 (tumor protein p53)
- FRMD6 (FERM domain containing 6)
- PRKDC (protein kinase, DNA-activated, catalytic subunit)
- TNKS2 (tankyrase 2)
- IGH (immunoglobulin heavy locus)
- SMN1 (survival of motor neuron 1, telomeric)
- RAD54B (RAD54 homolog B)
- COPS2 (COP9 signalosome subunit 2)
- MRI1 (methylthioribose-1-phosphate isomerase 1)
- PRKN (parkin RBR E3 ubiquitin protein ligase)
- BOLL (boule RNA binding protein)
- SIAH2 (siah E3 ubiquitin protein ligase 2)
- SMG1 (SMG1 nonsense mediated mRNA decay associated PI3K related kinase)
- SNW1 (SNW domain containing 1)
- RECQL (RecQ like helicase)
- SMN2 (survival of motor neuron 2, centromeric)
- WRN (WRN RecQ like helicase)
- HNRNPA1 (heterogeneous nuclear ribonucleoprotein A1)
- LIG4 (DNA ligase 4)
- BRIP1 (BRCA1 interacting DNA helicase 1)
- RNF168 (ring finger protein 168)
- USP7 (ubiquitin specific peptidase 7)
- TFR2 (transferrin receptor 2)
- UBR5 (ubiquitin protein ligase E3 component n-recognin 5)
- CPSF3 (cleavage and polyadenylation specific factor 3)
- MCM6 (minichromosome maintenance complex component 6)
- TIMELESS (timeless circadian regulator)
- SIAH1 (siah E3 ubiquitin protein ligase 1)
- BRCA1 (BRCA1 DNA repair associated)
- UPF1 (UPF1 RNA helicase and ATPase)
- MYB (MYB proto-oncogene, transcription factor)
- TPP1 (tripeptidyl peptidase 1)
- RAD17 (RAD17 checkpoint clamp loader component)
- ATRIP (ATR interacting protein)
- SUN1 (Sad1 and UNC84 domain containing 1)
- PARP1 (poly(ADP-ribose) polymerase 1)
